GLIPR1L2 (Homo sapiens): relations recorded in curated interaction databases

GLIPR1L2 interacts with ARMC8 (BioGRID) [PMID 26186194]; CNTNAP1 (BioGRID) [PMID 33961781]; GID4 (IntAct/BioGRID) [PMID 26186194, 28514442, 33961781]; MAEA (IntAct/BioGRID) [PMID 26186194, 28514442, 33961781]; MKLN1 (IntAct/BioGRID) [PMID 26186194, 28514442, 33961781]; NDUFA8 (IntAct/BioGRID) [PMID 30021884]; PECAM1 (IntAct) [PMID 32814053]; PPP1CA (IntAct/BioGRID) [PMID 22321011]; PROS1 (BioGRID) [PMID 33961781]; RANBP10 (IntAct/BioGRID) [PMID 26186194, 28514442, 33961781]; RANBP9 (BioGRID) [PMID 26186194]; RMND5A (BioGRID) [PMID 26186194]; RNF123 (BioGRID) [PMID 29676528]; SNX11 (IntAct/BioGRID) [PMID 28514442, 33961781]; SQSTM1 (BioGRID) [PMID 33961781]; SYNJ2BP (BioGRID) [PMID 31536960]; TMEM160 (BioGRID) [PMID 33961781]; TOMM22 (BioGRID) [PMID 31536960]; TUBB2B (BioGRID) [PMID 33961781]; UBE2K (IntAct) [PMID 32814053]; VIM (IntAct) [PMID 32814053]; ZMYND19 (IntAct/BioGRID) [PMID 26186194, 28514442, 33961781]; ZZEF1 (IntAct/BioGRID) [PMID 26186194, 28514442, 33961781].